Organism: Schizosaccharomyces pombe
Source: Gene Ontology annotations
Aspect: molecular function
Evidence codes: EXP inferred from experiment; IBA biological aspect of ancestor; IDA direct assay; IEA electronic annotation; IPI physical interaction

Genes annotated directly (7):
- ebs1 (EST1 family protein): enables, IBA
- est1: enables, IPI with ter1 PMID:29422503
- lsm3 (U6 snRNP-associated protein Lsm3): enables, IDA (has input ter1) PMID:29422503
- nop10 (snoRNP complex protein): enables, IBA
- pof8 (LARP7 family RNA-binding protein Pof8/Lar7): enables, IPI with ter1 (part of telomerase RNA stabilization; part of telomerase catalytic core complex assembly) PMID:29422501; IPI with ter1 (part of telomerase catalytic core complex assembly) PMID:29422503; IPI with ter1 PMID:33378677; IEA
- ssb1 (DNA replication factor A subunit Ssb1): enables, EXP (has input ter1) PMID:22354040
- trt1: enables, IPI with ter1 (part of telomerase catalytic core complex assembly) PMID:29422503; IBA

GO term: telomerase RNA binding
Binding to the telomerase RNA template.
Identifier: GO:0070034
Parent terms: is a RNA binding
